respiratory failure
Caenorhabditis elegans, Alliance of Genome Resources disease annotations

A lung disease characterized by inadequate gas exchange by the respiratory system.

Identifier: DOID:11162
Synonyms: acute and chronic respiratory failure; acute-on-chronic respiratory failure; Respiratory Depression; Respiratory Insufficiency; respiratory insufficiency/failure; ventilatory depression
Parent terms: is a lung disease; is a Respiration Disorders
Child terms with annotated genes: congenital myopathy 17 (1); congenital myopathy 21 (1); neonatal lethal pontocerebellar hypoplasia, hypotonia, and respiratory insufficiency syndrome (1); asphyxiating thoracic dystrophy 4 (1); asphyxiating thoracic dystrophy 5 (1); myofibrillar myopathy 9 (2); neonatal respiratory failure (6); adult respiratory distress syndrome (22); pulmonary edema (7); newborn respiratory distress syndrome (21); Hypoventilation (4)
Evidence codes: IEA electronic annotation

Associated genes (15):
- gst-1 (Glutathione S-transferase P): implicated via orthology, IEA based on GSTP1 (Hsa)
- tag-290 (BPTI/Kunitz inhibitor domain-containing protein): implicated via orthology, IEA based on TFPI (Hsa)
- Y55F3BR.2 (BPTI/Kunitz inhibitor domain-containing protein;EB domain-containing protein): implicated via orthology, IEA based on TFPI (Hsa)
- zmp-5 (Peptidase metallopeptidase domain-containing protein): implicated via orthology, IEA based on MMP1 (Hsa)
- F56A4.3 (GST N-terminal domain-containing protein): implicated via orthology, IEA based on GSTP1 (Hsa)
- F56A4.4 (GST N-terminal domain-containing protein): implicated via orthology, IEA based on GSTP1 (Hsa)
- ceh-17 (Homeobox protein ceh-17): implicated via orthology, IEA based on PHOX2B (Hsa)
- irk-3 (IRK_C domain-containing protein;Inward rectifier potassium channel C-terminal domain-containing protein): implicated via orthology, IEA based on Kcnj16 (Rno)
- gst-41 (glutathione transferase): implicated via orthology, IEA based on GSTP1 (Hsa)
- gst-25 (Glutathione S-transferase): implicated via orthology, IEA based on GSTP1 (Hsa)
- mlt-11 (Papilin): implicated via orthology, IEA based on TFPI (Hsa)
- gst-10 (Glutathione S-transferase P 10;glutathione transferase): implicated via orthology, IEA based on GSTP1 (Hsa)
- abt-4 (ABC transporter domain-containing protein): implicated via orthology, IEA based on ABCA3 (Hsa)
- gst-23 (Glutathione S-transferase): implicated via orthology, IEA based on GSTP1 (Hsa)
- Y45G12C.3 (GST N-terminal domain-containing protein): implicated via orthology, IEA based on GSTP1 (Hsa)

Further genes annotated to more specific terms (59):
- acy-1 (adenylate cyclase)
- adah-1 (adenosine deaminase)
- asic-1 (Degenerin-like protein asic-1)
- asic-2 (Degenerin-like protein asic-2)
- atad-3 (ATPase family AAA domain-containing protein 3)
- C03H5.4 (Phospholipase A2)
- C05C9.1 (BPI2 domain-containing protein)
- C06E8.5 (Lipid-binding serum glycoprotein C-terminal domain-containing protein)
- ceh-24 (Homeobox protein ceh-24)
- ceh-63 (Homeobox protein ceh-63)
- cnp-2 (Calcineurin-interacting protein 2)
- ctl-1 (Catalase-2)
- ctl-2 (Peroxisomal catalase 1)
- ctl-3 (Catalase)
- deg-1 (Degenerin deg-1)
- del-1 (Amiloride-sensitive sodium channel subunit alpha;Degenerin del-1)
- del-4 (Amiloride-sensitive sodium channel)
- dnc-1 (Dynactin subunit 1;Dynein associated protein domain-containing protein)
- dnj-13 (DnaJ homolog subfamily B member 13)
- dyf-2 (WD repeat-containing protein dyf-2)
- eri-7 (Enhanced RNAI (RNA interference))
- F01G10.10 (BPI2 domain-containing protein)
- fzo-1 (Transmembrane GTPase fzo-1)
- glb-14 (Globin domain-containing protein)
- glb-34 (Globin domain-containing protein)
- glna-1 (glutaminase)
- glna-2 (Putative glutaminase 2;glutaminase)
- glna-3 (Putative glutaminase 3)
- hgap-1 (Rap-GAP domain-containing protein)
- hif-1 (Hypoxia-inducible factor 1;PAS domain-containing protein)
- hlh-1 (Myoblast determination protein 1 homolog)
- hsp-110 (Heat shock protein 110)
- hst-1 (Heparan sulfate N-sulfotransferase 1)
- ift-139 (Tetratricopeptide repeat protein 21 homolog)
- igdb-2 (Ig-like and fibronectin type-III domain-containing protein 2)
- K03B8.6 (uncharacterized protein)
- mec-10 (Degenerin mec-10)
- mec-4 (Degenerin mec-4)
- pbs-1 (Proteasome subunit beta)
- sms-1 (Phosphatidylcholine:ceramide cholinephosphotransferase 1)
- sms-2 (Phosphatidylcholine:ceramide cholinephosphotransferase 2)
- sod-1 (Superoxide dismutase)
- sod-2 (Superoxide dismutase)
- sod-3 (Superoxide dismutase)
- sod-5 (Superoxide dismutase)
- srp-2 (Serpin domain-containing protein)
- srp-6 (Serpin domain-containing protein)
- srp-7 (Serpin domain-containing protein)
- srp-8 (Serpin domain-containing protein)
- T19C3.5 (LBP/BPI/CETP family protein)
- tdp-1 (Tar DNA-binding protein homolog 1)
- tnc-2 (Troponin C)
- unc-105 (Degenerin-like protein unc-105)
- unc-22 (Twitchin;non-specific serine/threonine protein kinase)
- unc-8 (Degenerin unc-8)
- W01C8.5 (DM13 domain-containing protein)
- Y106G6D.5 (Helicase ATP-binding domain-containing protein)
- Y46B2A.3 (Fibrinogen C-terminal domain-containing protein)
- ZK287.4 (BPTI/Kunitz inhibitor domain-containing protein)
